PMC6714307-12885 2019 6044 MOESM1 ESM.xlsx-Table S6-Table S6 523 Significantly Down-Regulated Genes In AT RT P Compared To Control C Log2 FC -1 Mean C 1 Mean P 1 Pval 0 001
Homo sapiens, Enrichr library Rummagene signatures

Study: PMC6714307
Set type: gene sets mined from supplementary tables of open-access papers
Resource: https://rummagene.com/

Labelled down (468):
UNC13A, TRIM3, BEX2, ATP6V1A, SNN, RASGEF1C, SCRG1, SCG5, DMTN, SLC12A5, GAS7, UBE2QL1, MTCL1, TMEM200B, DACT1, AFAP1L2, NECAP1, FAM222A, CXXC5, KIAA1549L, SYT13, CPLX2, TAGLN3, NEUROD2, LPL,
CAMK2N2, RNF103-CHMP3, EEF1A2, MAST1, SPOCK2, DNM3, MAP3K5, MLC1, PKIB, MGAT3, PCP2, PAK1, ZCCHC18, PKIA, ABLIM3, PPP3CB, NPTX1, NTM, MT3, CKB, CAMK4, TYRO3, GOT1, PPP1R1A, CDH22,
MATCAP1, RAP1GAP2, DNM1, MAPK8IP2, PPP3CA, SEMA7A, MICAL2, TIAM1, ATP1B1, TCEAL7, BIN1, DNER, INSM1, PPP1R1B, GPM6A, NAP1L2, TUBA8, HPCAL4, RAB15, H2AC25, CNTN1, SH3BP5, ELAVL3, SYN2, CNTNAP1,
DEAF1, INPP5A, JPH4, IGSF21, SLC1A6, THY1, CBLN3, ITM2B, STMN3, ANK1, CDKN2D, CPLX1, HPCAL1, SEPTIN3, IL16, DNAJC12, TMEM266, TUBA4A, PRKCB, RTN1, DAB2IP, DIRAS1, SYN1, CCNG2, RELN,
ADAM22, TLE5, PTK2B, YWHAH, PPP2R5B, NPTXR, MAPRE2, NCS1, ARHGAP44, STMN2, NSG1, PLCB4, MAPRE3, LCAT, PDRG1, DUSP5, RIT2, NEFH, SNAP25, MADD, TLE2, NDFIP1, SV2A, RAB6B, SCRN1,
DKK3, SYBU, RAB3A, AGAP2, RNF187, GNB5, NDRG4, MGAT5, CACNA1A, KBTBD11, ZBTB18, SCGN, LYSMD2, GNG4, TMEM130, CAMK2B, PPP3R1, RUNDC3A, ENO2, KIF1A, ACHE, ZCCHC12, NSG2, NDUFA1, MAPT,
KCND2, ATL1, DNAJC6, CELF4, CRMP1, KIT, PIANP, CNTN2, NDUFB2, GPM6B, GRIN1, SLC17A7, ROGDI, PPFIA3, TMEM145, BTBD3, PRKCZ, CTNND2, NEUROD1, INA, SLC1A3, DIRAS2, KLF13, BCAN, ITPR1,
SLC6A1, TSPYL6, PISD, MOBP, SNCB, SPTBN2, CHGB, BARHL2, SRGAP2, SYNGR3, KLC2, GRIA2, TMEM35A, ITPKA, CBLN1, SLC6A17, SCN2A, GRIK2, ATP1A3, FEZ1, MTURN, NCDN, GFAP, FGF1, DCLK1,
GOLGA7B, AGT, NDRG2, ADAM11, AMIGO1, GPRIN1, POLB, OLFM1, SPOCK3, SPOCK1, CHAD, CLSTN3, CRY2, RTN4R, GRM1, GRIK1, VGF, FXYD6P3, SLC8A2, MOAP1, PRRT2, OMG, RNF144A, PGAM2, BRINP1,
GFOD2, GNG3, PPM1H, IGSF8, NRXN2, CALM1, KCND3, PCP4L1, CA10, NAPB, TCEAL5, GRM4, PDZD4, SCG3, VSNL1, MTSS1, ATP1A1, CADM4, AQP4, NR1D1, PODXL2, SULT4A1, RAC3, SSTR2, KIF3C,
CALB1, TMCC2, SYT9, CELF3, TMEM59L, ARHGEF25, CADM3, ATP6V1G2, TPRN, MAP6D1, GPR37L1, PPFIA4, RIMS3, MAPK8IP3, BAALC, SH3GL2, FXYD6, INSYN1, FBXO41, RAMP1, B3GAT1, GRAMD1B, THRA, SBK1, NAP1L5,
ARRB1, NAP1L3, KCNQ2, MYO5A, TMEM63C, NDRG3, BAIAP2, CERK, RAP1GDS1, KIAA0513, SCN1B, CSDC2, TMEM240, GABBR1, TEF, TTC9B, L1CAM, FNDC5, KCNK1, DPYSL2, HOPX, KCTD2, FBLL1, KIF5C, FAM241B,
TMOD1, BRSK1, PPP2R2C, NIPAL3, SFXN3, TSPYL1, SH3BP1, IQSEC3, AMPH, PVALB, TSC22D3, CACNG7, GLUD1, PTGDS, NRN1, SYT2, SYT4, MBP, ATP2B2, TUBB4A, PHYHIP, CAMKK2, ZIC4, FBXL16, GRIK5,
PRKACB, KIF5A, YWHAG, GNG13, NHERF1, INPP4A, NHLH1, MPP3, MAP7D2, SMIM13, TPPP, DUSP8, GPRC5C, DBNDD2, ADAP1, SYNPR, CCDC136, ELOVL4, ARVCF, RMND5A, VAMP2, TMEM14A, CD47, GABARAPL2, DLG4,
SHF, SYT1, SYNGR1, FAM234B, KCNIP4, NMNAT2, GALNT9, PAK5, EPDR1, EPS8, ATP1A2, SYT7, KCNN1, RAB3C, SNCA, NSF, TBC1D9, PACSIN1, STX1A, EDIL3, ATP6V0E2, PITPNM3, ARHGAP26, EPB41L1, CCSAP,
ATP6V0B, CNRIP1, SNAP91, TIMP4, SEPTIN4, TLCD3B, MAL2, ASPNAT, GPR162, MTCL3, LMTK1, PEA15, CLCN4, FAM131B, ANGPTL2, STMN4, ARHGDIG, ATP2B1, GAP43, SPRYD3, WASF3, SLC4A4, GABRD, HPCA, ADCYAP1R1,
CYP26B1, FAIM2, MTCL2, KCNC3, TSPAN7, STX1B, ARHGEF10L, PYGB, PDXP, SCAMP5, NRXN1, CPE, SAMD14, TLCD4, NME3, MMP24, DISP2, ADCY1, ADD2, BEX1, NCAM1, MAG, APBB1, ALDOC, CEND1,
KLC1, GLUD2, RBFOX3, PHYHIPL, FBXO31, RAB33A, ABLIM1, NRXN3, SYP, STXBP1, ASPHD1, UBASH3B, PARD6A, SYNE1, MAP3K10, KIAA0408, ETV1, TMEM158, CACNA1G, CADPS2, MTUS1, CA8, TSPAN5, TRIM9, CRYM,
SEZ6L, SMARCB1, ELMO1, LPCAT4, CEP76, DYNC1I1, HAGH, CHMP3, ATP2A3, PLP1, ARFGEF3, MAPK4, MDH1, B4GALNT1, SEZ6L2, TMEM229B, RHBDL1, TMEM178A
